Phenotype: lobate nuclear envelope
Species: Schizosaccharomyces pombe
Database: PomBase single-locus phenotype annotations
Description: A physical cellular phenotype observed in the vegetative growth phase of the life cycle in which the nuclear envelope has a lobate cross-section, i.e. one in which the edge has deep indentations or undulations that form lobes.
Identifier: FYPO:0002005
Synonyms: lobate nuclear envelope during vegetative growth
Parent terms: is a abnormal nuclear envelope morphology during vegetative growth

Genes whose perturbation gives this phenotype (1):
- nda3 (beta-1 tubulin): nda3-KM311 (amino_acid_mutation, Not assayed or wild type, microscopy) PMID:2211869
